Relations of Homo sapiens PDIA4 in MSigDB transcription factor motif sets, through Pathway Commons

PDIA4 has its expression controlled by HNF4A; MAX; MYC; XBP1.